# xanthine catabolic process

Organism: Candida albicans SC5314
Source: Gene Ontology annotations
Aspect: biological process
Evidence codes: IBA biological aspect of ancestor; IEA electronic annotation

The chemical reactions and pathways resulting in the breakdown of xanthine, 2,6-dihydroxypurine, a purine formed in the metabolic breakdown of guanine but not present in nucleic acids.

Genes annotated directly (1):
- CAALFM_C201540WA (uncharacterized protein): acts upstream of or within, IEA | involved in, IBA

Identifier: GO:0009115
Synonyms: xanthine breakdown; xanthine catabolism; xanthine degradation
Parent terms: is a purine nucleobase catabolic process; is a xanthine metabolic process
